# SULINDAC

Organism: Homo sapiens
Source: DGIdb

Targets (18):
- KDM4E (lysine demethylase 4E): DTC
- PIK3CA (phosphatidylinositol-4,5-bisphosphate 3-kinase catalytic subunit alpha): CIViC, JAX-CKB, NCI
- APC (APC regulator of Wnt signaling pathway): JAX-CKB
- FMO3 (flavin containing dimethylaniline monoxygenase 3): PharmGKB
- CYP2C19 (cytochrome P450 family 2 subfamily C member 19): DTC
- TNFRSF10A (TNF receptor superfamily member 10a): NCI
- PTGS2 (prostaglandin-endoperoxide synthase 2): inhibitor; ChEMBL, GuideToPharmacology, TEND, TdgClinicalTrial
- CYP1A2 (cytochrome P450 family 1 subfamily A member 2): DTC
- BIRC5 (baculoviral IAP repeat containing 5): NCI
- RXRA (retinoid X receptor alpha): inhibitor; DTC, GuideToPharmacology
- EHMT2 (euchromatic histone lysine methyltransferase 2): DTC
- CYP3A4 (cytochrome P450 family 3 subfamily A member 4): DTC
- CYP2C9 (cytochrome P450 family 2 subfamily C member 9): DTC
- AKR1B1 (aldo-keto reductase family 1 member B): TTD
- PTGS1 (prostaglandin-endoperoxide synthase 1): inhibitor; ChEMBL, GuideToPharmacology, TEND, TdgClinicalTrial
- TAC1 (tachykinin precursor 1): NCI
- CYP2D6 (cytochrome P450 family 2 subfamily D member 6 (gene/pseudogene)): DTC
- MYC (MYC proto-oncogene, bHLH transcription factor): NCI
